Phenotype: abnormal long bone epiphyseal plate morphology
Species: Mus musculus
Database: Mouse Genome Informatics, Mammalian Phenotype annotations of single-gene genotypes
Description: any structural anomaly of the cartilaginous center of ossification located at one or both ends of bones between the epiphysis (end) and the diaphysis (shaft) of long bones; longitudinal growth of the bone occurs at the plate during development in children and juveniles
Identifier: MP:0003055
Synonyms: abnormal long bone epiphysial plate morphology; abnormal long bone growth plate morphology
Parent terms: is a abnormal cartilage morphology; is a abnormal long bone morphology; is a abnormal epiphyseal plate morphology
Child terms with annotated genes: abnormal long bone hypertrophic chondrocyte zone (112); abnormal long bone epiphyseal plate proliferative zone (68); decreased long bone epiphyseal plate size (39); disorganized long bone epiphyseal plate (25); increased long bone epiphyseal plate size (30); abnormal long bone epiphyseal ossification zone morphology (9)

Genes whose perturbation gives this phenotype (68):
- Mex3c (mex3 RNA binding family member C): Mex3c<Gt(DD0642)Wtsi>/Mex3c<Gt(DD0642)Wtsi> PMID:22357625
- G6pc1 (glucose-6-phosphatase catalytic subunit 1): G6pc1<tm1Jyc>/G6pc1<tm1Jyc> PMID:8640227
- Adamtsl2 (ADAMTS-like 2): Adamtsl2<stb>/Adamtsl2<stb> PMID:5713631
- Fgfr3 (fibroblast growth factor receptor 3): Fgfr3<tm1Cxd>/Fgfr3<tm1Cxd> PMID:9887329; Fgfr3<tm1.1Iwa>/Fgfr3<+> PMID:11406607; Fgfr3<tm4.1Cxd>/Fgfr3<+> PMID:10861287; 7 more
- Cav1 (caveolin 1, caveolae protein): Cav1<tm1Mls>/Cav1<tm1Mls> PMID:16995819
- Esr2 (estrogen receptor 2 (beta)): Esr2<tm1Unc>/Esr2<tm1Unc> PMID:14753739
- Phex (phosphate regulating endopeptidase homolog, X-linked): Phex<Ska1>/Phex<Ska1> PMID:12414538; Phex<m1Jrt>/Y PMID:22573557
- Ror2 (receptor tyrosine kinase-like orphan receptor 2): Ror2<tm1Gdy>/Ror2<tm1Gdy> PMID:10700181
- Ebf1 (early B cell factor 1): Ebf1<tm1Rug>/Ebf1<tm1Rug> PMID:19130908
- Mmp9 (matrix metallopeptidase 9): Mmp9<tm1Tvu>/Mmp9<tm1Tvu> PMID:9590175
- Tnfrsf11b (tumor necrosis factor receptor superfamily, member 11b (osteoprotegerin)): Tnfrsf11b<tm1Khs>/Tnfrsf11b<tm1Khs> PMID:9647741
- Matn1 (matrilin 1, cartilage matrix protein): Matn1<tm1Goe>/Matn1<tm1Goe> PMID:10633862
- Mitf (melanogenesis associated transcription factor): Mitf<Mi-Or>/Mitf<Mi-Or> PMID:7495310
- Runx2 (runt related transcription factor 2): Runx2<tm1Kish>/Runx2<tm1Kish> PMID:10213384; Runx2<tm1Mjo>/Runx2<+> PMID:9182764; Runx2<tm1Mjo>/Runx2<tm1Mjo> PMID:10072783
- Prkar1a (protein kinase, cAMP dependent regulatory, type I, alpha): Prkar1a<tm1.1Geno>/Prkar1a<+> PMID:27589370
- Prg4 (proteoglycan 4 (megakaryocyte stimulating factor, articular superficial zone protein)): Prg4<tm1Mawa>/Prg4<tm1Mawa> PMID:15719068
- Esr1 (estrogen receptor 1 (alpha)): Esr1<tm1Ksk>/Esr1<tm1Ksk> PMID:14753739
- Flnb (filamin, beta): Flnb<tm1Vshn>/Flnb<tm1Vshn> PMID:24551245
- Pth1r (parathyroid hormone 1 receptor): Pth1r<tm1Hmk>/Pth1r<tm3Hmk> PMID:12050144; Pth1r<tm3Hmk>/Pth1r<tm3Hmk> PMID:12050144
- Tns3 (tensin 3): Tns3<Gt(XK294)Byg>/Tns3<Gt(XK294)Byg> PMID:15733665
- Lep (leptin): Lep<ob>/Lep<ob> PMID:16039170
- Thrb (thyroid hormone receptor beta): Thrb<tm1Olc>/Thrb<tm1Olc> PMID:17327419
- Tm7sf2 (transmembrane 7 superfamily member 2): Tm7sf2<tm1Fdp>/Tm7sf2<tm1Fdp> PMID:17403717
- Nfix (nuclear factor I/X): Nfix<tm1Aes>/Nfix<tm1Aes> PMID:17353270
- Hspg2 (perlecan (heparan sulfate proteoglycan 2)): Hspg2<tm1Ref>/Hspg2<tm1Ref> PMID:10579729; Hspg2<tm1Rdgr>/Hspg2<tm1Rdgr> PMID:17213231
- Thra (thyroid hormone receptor alpha): Thra<tm2Jas>/Thra<tm2Jas> PMID:17327419; Thra<tm1Syc>/Thra<+> PMID:16051666; Thra<tm1Jas>/Thra<tm1Jas> PMID:9927422
- Mmp14 (matrix metallopeptidase 14 (membrane-inserted)): Mmp14<tm1Hbh>/Mmp14<tm1Hbh> PMID:10520996
- Col2a1 (collagen, type II, alpha 1): Col2a1<tm1(SOX9)Crm>/Col2a1<+> PMID:15132997; Col2a1<tm1Prc>/Col2a1<tm1Prc> PMID:11680679
- Tle4 (transducin-like enhancer of split 4): Tle4<tm1.2Dasw>/Tle4<tm1.2Dasw> PMID:25153823
- Adamts10 (ADAM metallopeptidase with thrombospondin type 1 motif 10): Adamts10<em1Cbal>/Adamts10<em1Cbal> PMID:30060141
- Comp (cartilage oligomeric matrix protein): Comp<tm2.1Mbri>/Comp<tm2.1Mbri> PMID:22006726
- cby (chubby): cby/cby PMID:3571949
- Matn3 (matrilin 3): Matn3<tm1Mbri>/Matn3<tm1Mbri> PMID:17517694; Matn3<tm1Mbri>/Matn3<+> PMID:17517694
- Col10a1 (collagen, type X, alpha 1): Col10a1<tm1Ksec>/Col10a1<tm1Ksec> PMID:9015315; Col10a1<tm1Bhr>/Col10a1<tm1Bhr> PMID:10811836
- Dym (dymeclin): Dym<Gt(GTR1.3)1Rul>/Dym<Gt(GTR1.3)1Rul> PMID:18852472
- Nos3 (nitric oxide synthase 3, endothelial cell): Nos3<tm1Plh>/Nos3<tm1Plh> PMID:11141498
- Twsg1 (twisted gastrulation BMP signaling modulator 1): Twsg1<tm1Nosa>/Twsg1<tm1Nosa> PMID:12665593
- Pitx1 (paired-like homeodomain transcription factor 1): Pitx1<tm1Jdr>/Pitx1<tm1Jdr> PMID:10101115
- Slc10a7 (solute carrier family 10 (sodium/bile acid cotransporter family), member 7): Slc10a7<tm1a(EUCOMM)Hmgu>/Slc10a7<tm1a(EUCOMM)Hmgu> PMID:30082715
- Smarcal1 (SNF2 related chromatin remodeling ATPase like 1): Smarcal1<tm1.1Cfbo>/Smarcal1<tm1.1Cfbo> PMID:22378147
- Egr2 (early growth response 2): Egr2<tm1Pch>/Egr2<tm1Pch> PMID:8565822
- Npr2 (natriuretic peptide receptor 2): Npr2<cn>/Npr2<cn> PMID:5713631; Npr2<cn>/Npr2<cn> PMID:3840788; Npr2<pwe>/Npr2<pwe> PMID:23065701
- Lgals3 (lectin, galactose binding, soluble 3): Lgals3<tm1Poi>/Lgals3<tm1Poi> PMID:11133164
- Gdf5 (growth differentiation factor 5): Gdf5<Rgsc451>/Gdf5<Rgsc451> PMID:17656374; Gdf5<bp-H>/Gdf5<bp-H> PMID:125666
- Tnfsf11 (tumor necrosis factor (ligand) superfamily, member 11): Tnfsf11<tm1Ywc>/Tnfsf11<tm1Ywc> PMID:10984520; Tnfsf11<tm1Pngr>/Tnfsf11<tm1Pngr> PMID:9950424
- Mgp (matrix Gla protein): Mgp<tm1Kry>/Mgp<tm1Kry> PMID:9052783
- Nppc (natriuretic peptide type C): Nppc<lbab>/Nppc<lbab>
- Ebf2 (early B cell factor 2): Ebf2<tm1.1Ggc>/Ebf2<tm1.1Ggc> PMID:16326388
- Lbr (lamin B receptor): Lbr<ic-J>/Lbr<ic-J> PMID:17403717
- Cant1 (calcium activated nucleotidase 1): Cant1<tm1.2Aros>/Cant1<tm1.2Aros> PMID:30439444
- Galns (galactosamine (N-acetyl)-6-sulfatase): Galns<tm2(GALNS)Toma>/Galns<tm2(GALNS)Toma> PMID:16219627
- Gsn (gelsolin): Gsn<tm1Djk>/Gsn<tm1Djk> PMID:10684249
- Cdkn1c (cyclin dependent kinase inhibitor 1C): Cdkn1c<tm1Kat>/Cdkn1c<+> PMID:19276117
- Gulo (gulonolactone (L-) oxidase): Gulo<sfx>/Gulo<sfx> PMID:11062347
- Acp5 (acid phosphatase 5, tartrate resistant): Acp5<tm1Ahdm>/Acp5<tm1Ahdm> PMID:8898228
- Atf2 (activating transcription factor 2): Atf2<tm1Glm>/Atf2<tm1Glm> PMID:8538792
- Evc2 (EvC ciliary complex subunit 2): Evc2<tm1.1Vlrp>/Evc2<tm1.1Vlrp> PMID:23026747
- Pthlh (parathyroid hormone-like peptide): Pthlh<tm1Hmk>/Pthlh<tm1Hmk> PMID:8314082; Pthlh<tm1Fbe>/Pthlh<tm1Fbe> PMID:14751559
- Itga10 (integrin, alpha 10): Itga10<tm1Ref>/Itga10<tm1Ref> PMID:15713743
- Poc1a (POC1 centriolar protein A): Poc1a<cha>/Poc1a<cha> PMID:15177549
- Ghr (growth hormone receptor): Ghr<tm1Jjk>/Ghr<tm1Jjk> PMID:10631109
- Arid5b (AT-rich interaction domain 5B): Arid5b<tm1Whit>/Arid5b<tm1Whit> PMID:24276541
- Tnni2 (troponin I, skeletal, fast 2): Tnni2<tm1Sgao>/Tnni2<+> PMID:25340332
- Papss2 (3'-phosphoadenosine 5'-phosphosulfate synthase 2): Papss2<bm>/Papss2<bm> PMID:9671738; Papss2<bm>/Papss2<bm> PMID:6151297; Papss2<bm>/Papss2<bm> PMID:67117; 1 more
- Col11a1 (collagen, type XI, alpha 1): Col11a1<cho>/Col11a1<cho> PMID:4100752
- ahlg: ahlg/ahlg
- Csf1r (colony stimulating factor 1 receptor): Csf1r<tm1Ers>/Csf1r<tm1Ers> PMID:15312244
- Mir140 (microRNA 140): Mir140<tm1.1Tkob>/Mir140<tm1.1Tkob> PMID:21576357; Mir140<em1Tkob>/Mir140<em1Tkob> PMID:30804514; Mir140<em1Tkob>/Mir140<+> PMID:30804514

Further genes annotated to more specific terms (105):
- Pkdcc (protein kinase domain containing, cytoplasmic)
- Adam17 (a disintegrin and metallopeptidase domain 17)
- Msx2 (msh homeobox 2)
- Asah1 (N-acylsphingosine amidohydrolase 1)
- Arsb (arylsulfatase B)
- Bpnt2 (3'(2'), 5'-bisphosphate nucleotidase 2)
- Chsy1 (chondroitin sulfate synthase 1)
- Tmem53 (transmembrane protein 53)
- Col27a1 (collagen, type XXVII, alpha 1)
- pad (paddle)
- Xylt1 (xylosyltransferase 1)
- Fgf21 (fibroblast growth factor 21)
- Snap25 (synaptosomal-associated protein 25)
- Nlrp3 (NLR family, pyrin domain containing 3)
- Spin4 (spindlin family, member 4)
- Cilk1 (ciliogenesis associated kinase 1)
- Ncdn (neurochondrin)
- Fgfr2 (fibroblast growth factor receptor 2)
- Evc (EvC ciliary complex subunit 1)
- Rgs10 (regulator of G-protein signalling 10)
- Cyp27b1 (cytochrome P450, family 27, subfamily b, polypeptide 1)
- Tnfrsf11a (tumor necrosis factor receptor superfamily, member 11a, NFKB activator)
- Chd4 (chromodomain helicase DNA binding protein 4)
- Cbs (cystathionine beta-synthase)
- Crtap (cartilage associated protein)
- Smad3 (SMAD family member 3)
- Kl (klotho)
- Spry2 (sprouty RTK signaling antagonist 2)
- Opa3 (optic atrophy 3)
- Foxc1 (forkhead box C1)
- Scube2 (signal peptide, CUB domain, EGF-like 2)
- Slc4a4 (solute carrier family 4 (anion exchanger), member 4)
- Ext1 (exostosin glycosyltransferase 1)
- Csf1 (colony stimulating factor 1 (macrophage))
- Tnnt3 (troponin T3, skeletal, fast)
- Aktip (AKT interacting protein)
- ocd (osteochondrodystrophy)
- Adamts17 (ADAM metallopeptidase with thrombospondin type 1 motif 17)
- Kdm6b (KDM1 lysine (K)-specific demethylase 6B)
- Slc37a4 (solute carrier family 37 (glucose-6-phosphate transporter), member 4)
- Sik3 (SIK family kinase 3)
- Fgf18 (fibroblast growth factor 18)
- Hapln1 (hyaluronan and proteoglycan link protein 1)
- Ifitm5 (interferon induced transmembrane protein 5)
- Col11a2 (collagen, type XI, alpha 2)
- Spred2 (sprouty-related EVH1 domain containing 2)
- Irs1 (insulin receptor substrate 1)
- Creb3l2 (cAMP responsive element binding protein 3-like 2)
- Sox9 (SRY (sex determining region Y)-box 9)
- can (cartilage anomaly)
- Zfp521 (zinc finger protein 521)
- Csgalnact1 (chondroitin sulfate N-acetylgalactosaminyltransferase 1)
- Dusp6 (dual specificity phosphatase 6)
- Casr (calcium-sensing receptor)
- P3h1 (prolyl 3-hydroxylase 1)
- Ggt1 (gamma-glutamyltransferase 1)
- Prrx1 (paired related homeobox 1)
- Ift80 (intraflagellar transport 80)
- Src (src proto-oncogene, non-receptor tyrosine kinase)
- Chad (chondroadherin)
- Tent5a (terminal nucleotidyltransferase 5A)
- Hdac4 (histone deacetylase 4)
- Tmem263 (transmembrane protein 263)
- Ctsl (cathepsin L)
- Fgfrl1 (fibroblast growth factor receptor-like 1)
- Ccn2 (cellular communication network factor 2)
- Ctsk (cathepsin K)
- Asap1 (ArfGAP with SH3 domain, ankyrin repeat and PH domain1)
- tsl
- Slc26a2 (solute carrier family 26 (sulfate transporter), member 2)
- Slc35d1 (solute carrier family 35 (UDP-glucuronic acid/UDP-N-acetylgalactosamine dual transporter), member D1)
- Clec2d (C-type lectin domain family 2, member d)
- Tshr (thyroid stimulating hormone receptor)
- Ihh (Indian hedgehog)
- Npr3 (natriuretic peptide receptor 3)
- Idua (iduronidase, alpha-L)
- Cemip (cell migration inducing protein, hyaluronan binding)
- Fosl2 (fos-like antigen 2)
- Tcirg1 (T cell, immune regulator 1, ATPase, H+ transporting, lysosomal V0 protein A3)
- Pkd1 (polycystin 1, transient receptor potential channel interacting)
- Mmp13 (matrix metallopeptidase 13)
- Socs2 (suppressor of cytokine signaling 2)
- Fos (Fos proto-oncogene, AP-1 transcription factor subunit)
- Dmp1 (dentin matrix protein 1)
- Ptpn2 (protein tyrosine phosphatase, non-receptor type 2)
- Vdr (vitamin D (1,25-dihydroxyvitamin D3) receptor)
- B3glct (beta-3-glucosyltransferase)
- Gpc6 (glypican 6)
- Gy (gyro deletion region)
- Igf1 (insulin-like growth factor 1)
- Prkg2 (protein kinase, cGMP-dependent, type II)
- Mbtps2 (membrane-bound transcription factor peptidase, site 2)
- Pth (parathyroid hormone)
- Prkcd (protein kinase C, delta)
- Slc35a3 (solute carrier family 35 (UDP-N-acetylglucosamine (UDP-GlcNAc) transporter), member 3)
- Kat6b (K(lysine) acetyltransferase 6B)
- Smpd3 (sphingomyelin phosphodiesterase 3, neutral)
- Glg1 (golgi apparatus protein 1)
- Intu (inturned planar cell polarity protein)
- Slc39a13 (solute carrier family 39 (metal ion transporter), member 13)
- Alpl (alkaline phosphatase, liver/bone/kidney)
- Ltbp3 (latent transforming growth factor beta binding protein 3)
- Fgf23 (fibroblast growth factor 23)
- Gsx1 (GS homeobox 1)
- Chst11 (carbohydrate sulfotransferase 11)
